# HP_CHONDROSARCOMA

Organism: Homo sapiens
Source: MSigDB 2026.2.Hs, Human Phenotype Ontology

Chondrosarcoma. A slowly growing malignant neoplasm derived from cartilage cells. [https://orcid.org/0000-0002-0736-9199]

Members (6):
- EXT1 (exostosin glycosyltransferase 1)
- EXT2 (exostosin glycosyltransferase 2)
- IDH1 (isocitrate dehydrogenase (NADP(+)) 1)
- IDH2 (isocitrate dehydrogenase (NADP(+)) 2)
- NR4A3 (nuclear receptor subfamily 4 group A member 3)
- PTH1R (parathyroid hormone 1 receptor)

Exact source: HP:0006765
